Gene set: H3K36me3 Fetal Heart
Species: Homo sapiens
Database: Enrichr library Epigenomics Roadmap HM ChIP-seq
Set type: genes marked by a histone modification in a cell type, from ChIP-seq
Resource: http://www.roadmapepigenomics.org/

Genes (68):
ABCF3, ANKRD49, ARHGAP35, ASMT, BCAR3, CHML, DDX56, DLX4, DMRT2, EMX2, FOXI3, G0S2, GPR21, GPR22, GRIN2B, GRM2, HECW1, HOXD10, HOXD13, IKZF3, ISL2, ITGA10, ITGB1BP2, KIF5A, LAMP5,
MCM9, MEOX2, MIR103A2, MIR143, MIR186, MIR3064, MIR877, MIRLET7A1, MIRLET7F1, MT1X, MT2A, MYO10, NOLC1, NPFFR1, NPHS2, NPY, OR10AD1, PCDHGA9, PCDHGB2, PGGT1B, PHOX2A, PITX2, POLR2C, POMC, PRKD3,
RASGRF2, RIPK4, RPL10A, RTBDN, SCAPER, SDHD, SLFN11, SLFN13, SNORD33, SNORD34, SPAG6, TIMM8B, TNFRSF11A, UTP14A, UTP14C, ZDHHC22, ZFP37, ZMAT2
